Organism: Drosophila melanogaster
Source: Gene Ontology annotations
Aspect: molecular function
Further genes annotated only to more specific terms: 1022
Evidence codes: IDA direct assay; IEA electronic annotation; ISS sequence or structural similarity

Genes annotated directly (5):
- Gfat1 (Glutamine:fructose-6-phosphate aminotransferase 1): enables, IEA
- Gfat2 (Glutamine:fructose-6-phosphate aminotransferase 2): enables, IEA
- mtg (mind the gap): enables, IDA PMID:22234957
- nord (nord): enables, ISS
- Pgi (Phosphoglucose isomerase): enables, IEA

GO term: carbohydrate derivative binding
Binding to a carbohydrate derivative.
Identifier: GO:0097367
Parent terms: is a binding
Child terms with annotated genes: lipopolysaccharide binding (7); nucleoside binding (6); glycosaminoglycan binding (36); chitin binding (123); galactoside binding (2); muramyl dipeptide binding (1); ribonucleotide binding (845); proteoglycan binding (4); glycolipid binding (3); fructose-6-phosphate binding (1); lipoteichoic acid binding (3); poly-ADP-D-ribose binding (2); glycosylated region protein binding (1)
